ARID3B (AT-rich interaction domain 3B)
Homo sapiens, ChEA3 tissue library, hematopoietic

Content: genes co-expressed with the factor in samples of this tissue

Co-expressed genes (300):
AC002985.3, UBTFL7, AC010184.1, GS1-594A7.5, SOS1, CUBNP3, RP3-405J10.2, RPS20P31, DRGX, DPY19L4, RPS4XP16, RP13-488H8.1, ARHGEF7, ATPSCKMT, CUBN, CTD-2200P10.1, ERICH6, VKORC1L1, WHAMMP3, ARL5B, C18ORF21, CTC-493P15.2, RPS27P26, IFT80, NLRC5,
SUGT1P2, DUSP5P2, RP1-224A6.8, PFKFB4, DSPP, HRK, SEPHS1P7, EPHX4, RP11-356M17.1, SIAH1, KPNA6, BAK1P2, UBE2D3P1, SIRAL2, KB-1592A4.16, AC008834.2, ZBTB18, AC005838.2, AP3B2, ZNF182, SMARCE1P2, ARF4P1, DRC8, B3GLCT, USP41P,
C1QTNF9, CH17-219N22.1, ASIP, DUX4L26, CRB3, ZNF160, ZNF736P9Y, KBTBD11, RP11-15G8.1, FAM184A, TMED11P, GAPDHP19, PRR27, PHB1P6, UBE2Q2P6, GLB1L3, CFAP74, ST3GAL5, SYP, RP11-229P13.2, C3orf70, CEP97, FBXO48, CTD-2339M3.1, TRPM4,
RP11-453N3.1, CFAP144P1, TRIM11, PDCL, RFTN2, MTND4P30, RP11-681L4.1, FLAD1, KLK10, STRA6, DRAXIN, SMIM3, ZFP14, IL17RD, PDE4C, MIR1199, FER1L4, HMGB1P39, BNIP3P37, CA5A, ARHGEF4, PNLIPRP1, ZC3H6, CYREN, KIAA0513,
SAMD5, SEC14L6, CTRC, PLPP2, COG2, SCAND2P, CTD-2262B20.1, LINC02914, ITPRID1, GPR34, FUT9, ZXDA, ANG, GP2, AC110926.4, PLEKHM1P1, RIT1, SERF1A, GALNT9, OR1AB1P, ZNF142, RERG, TNFRSF9, ATP5F1AP8, KIF6,
CGNL1, RP11-437B10.1, B4GAT1, FRMPD1, ZBTB8B, CIBAR1P2, OPALIN, NDST3, RP11-805L22.2, RP11-402P6.15, PLXNA3, RP11-41L14.1, TMPRSS11D, RP11-448K10.1, MORF4, POU5F1P7, DGAT2L7P, OPA3, P3H2, RP11-402P6.9, RP13-77O11.12, COLEC12, ZFP42, WHAMMP2, MTND4LP20,
AC093084.1, ACTRT2, PRKN, IGLJ5, MTFMT, KRTAP10-13P, VN1R28P, UQCRHL, SEPHS1P4, DENND2A, RP11-366M4.18, LARP7P4, USHBP1, IZUMO2, GGNBP2, OR8D2, RP11-259P15.4, RP11-753C18.8, RPS28P1, POTEE, ADGRD1, OR5BN2P, MOBP, CAPS, FGD5P1,
PPIAP24, AP001425.14, AC073065.3, RP11-764I5.1, KIR3DX1, KLK8, MAST1, MGAT4EP, CYP2B6, AL354828.1, RP1-34L19.1, TSEN54, TMEM39B, SP5, TACC2, TMPRSS3, HRG, SYDE2, TAC1, CDADC1, EFCAB5, MAPK13, NFKBIB, KB-1980E6.2, IGHVII-30-43,
GAPDHP68, RP11-432B6.3, PLA2G4C, RP11-123J14.1, RRP36, HOXD11, OR2Y1, CHST6, DACT3, SULT2A1, CA6, ADIPOQ, RP11-268G12.2, ANKRD45, SYNPO2L, TMEM134, LEP, RP11-710E1.1, GRID1, SLC51A, MOCS3, KCNJ5, RP11-58E21.1, GPR83, FXYD2,
NXPE3, MOGAT3, SVOP, C2orf92, MARCHF4, HMHB1, RBMXP2, INKA2, AP002962.1, GABRA2, SNX31, SPMIP8, ANXA13, SSTR2, ERBB2, SYT5, SLC25A16, DCTN5, CGAS, GAREM2, HSD17B1, AC018865.5, HERC2P8, WTIP, FGF9,
LRWD1, RPP14, PCDHB1, MAPT, NDUFB9P1, ZNF716, ABHD1, TMPRSS7, ABCB5, SPACA9, RP1-13D10.5, ASPA, SLC1A2, ARID3A, TMEM145, FBXL8, RP11-286N22.8, WIPI1, MYO15A, SH2D3A, DOCK8-AS1, ZSWIM7, ENC1, HERC2P5, TRIM54,
ARHGAP8, PRKD2, BRD3OS, PKMP3, TYRO3, CCNG1P1, VHL, SNRPFP2, CCDC140, CYP4F8, PIGR, SHISAL2A, AARD, TSPAN19, LY6G5B, ACTG1P18, ZNF382, PLEKHM1, HAMP, ADAM29, RP11-322L17.1, CTC-281F24.3, CRYZL1, AC009967.3, AP4S1
